Microtus abbreviatus: curated Gene Ontology annotations
Source: UniProt-GOA
Evidence codes: ISS sequence or structural similarity

mitochondrial inner membrane (cellular component, GO:0005743)
- MT-CYB (Cytochrome b): located in, ISS
